KIR2DS1 (Homo sapiens): relations recorded in curated interaction databases

KIR2DS1 interacts with B2M (IntAct) [PMID 28546555]; COPS6 (BioGRID) [PMID 21145461]; HLA-C (IntAct/HPRD) [PMID 7650491, 18624290, 28546555]; KIR2DS2 (IntAct/BioGRID) [PMID 26186194, 28514442, 33961781].